Organism: Homo sapiens
Source: Enrichr library Rummagene signatures
Set type: gene sets mined from supplementary tables of open-access papers
Resource: https://rummagene.com/

Labelled down (371):
ABTB3 ACOT11 ADAM19 ADAM8 ADGRG1 ADTRP AFAP1L1 AFAP1L2 AGPAT3 AHNAK2 AKAP12 AKIP1 ALDH1A3 ALOX5AP AMIGO2 ANK2 ANK3 ANXA3 ANXA8 ANXA8L1 AOC1 AP1S3 AQP3 ARAP2 ARHGAP26
ARHGAP27 ARHGEF37 ASNS ATP9A B3GNT2 BCL11B BDKRB1 BIRC3 BLVRA BMAL2 BMP6 BRI3BP BTG2 BUB1B-PAK6 C8orf44-SGK3 CA2 CALHM6 CAP2 CARD10 CAST CASZ1 CBLC CCNA1 CD24 CD9
CDH1 CDH3 CDK5R1 CDKL1 CDS1 CELSR1 CELSR2 CHAC2 CHST11 CKMT1A CKMT1B CLDN1 CLDN7 CLMN CNN3 COL12A1 COL1A1 CPNE2 CREB5 CREG1 CXADR DAPP1 DBNDD2 DCAF4 DCAF4L1
DCAF4L2 DDIT4 DHRS1 DHRS2 DHRS3 DLK2 DLX2 DMD DSC2 DSC3 DSG3 DSP DUSP7 E2F8 ECHDC2 ECM2 EFNA1 ELAVL2 ELF3 ELOVL7 EPB41L5 EPCAM EPHB2 EPHX4 EPPK1
EPS8L1 ERBB3 ESRP2 FAM107B FAM110C FAM169A FAT2 FERMT1 FGD6 FGF18 FGFBP1 FGFR3 FHOD3 FLNB FRK FRMD4B FSIP1 FUT1 FXYD3 FYB1 FZD5 GABRA2 GALNT3 GCH1 GDPD1
GJB2 GJB3 GPAT3 GPRC5A GRHL1 GRHL3 GRIP1 HAS3 HBEGF HES1 HES2 HOMER2 HOOK1 HR IGSF3 IL13RA2 IL1RN IL4R INAVA INPP4B IRF6 ISG20 ITGA2 ITGA6 ITGB6
IVL JAG1 JPH1 JUP KANK4 KCNS3 KCTD12 KDF1 KLC3 KLHL13 KLHL23 KRT14 KRT15 KRT16 KRT17 KRT5 KRT6A KRT6B KRT6C LAD1 LAMA3 LAMC2 LCE3A LCE3B LCE3C
LCE3D LCE3E LIPG LLGL2 LPAR5 LRATD2 LRRC1 LRRC8C LSR MAL2 MALL MAP3K9 MAP7 MAPK13 MARVELD2 MARVELD3 MAST4 MATCAP2 MBOAT1 MBP MCUB MET MFSD6 MMP28 MOB3B
MPZL2 MREG MST1R MTSS1 MXD1 MYO10 MYO1D MYO5B MYO5C MYORG NCOA7 NDRG1 NEK4 NET1 NLRP3 NMU NRP2 OCLN OVOL2 PAK6 PATJ PCED1B PCK2 PCSK5 PDZK1IP1
PERP PIR PKIB PKP2 PLAU PLD5 PLEK2 PLEKHG3 PLLP PLPBP PLS1 PM20D2 POLR3G PPP1R14C PROSER2 PRR15L PRRG4 PRSS1 PRSS2 PRSS3 PRSS3P2 PRSS8 PRXL2A PSAT1 PTAFR
PTPRF PTPRZ1 QRFPR RAB38 RALGAPA2 RAP1A RAPGEF3 RAPGEF5 RASEF RASSF6 RBBP8 RBM47 RCAN3 RETREG1 RHOF RHOV RHPN2 RHPN2P1 RIMS2 RIMS3 RIPK4 S100A14 S100A7 S100A7A S100A7P3
S100A8 S100A9 SAA1 SAA2 SACK1A SACK1B SAMD5 SCEL SCG5 SCNN1G SDC1 SDCBP2 SEL1L3 SERINC2 SERPINB13 SERPINB2 SERPINB3 SERPINB4 SETBP1 SFN SFRP1 SGK3 SGPP2 SH3RF1 SH3RF2
SLC1A3 SLC1A4 SLC2A1 SLC37A1 SLC38A1 SLC3A2 SLC7A5 SLCO1B1 SLCO1B3 SLCO1B7 SLPI SNAI2 SNX10 SORL1 SOX4 SOX7 SOX9 SPAG1 SPINT1 SPRR1A SPRR1B SPRR2A SPRR2B SPRR2D SPRR2E
SPRR2F SPRR2G SPRR3 SPTBN2 ST14 STK26 STON2 SYBU SYT8 TACC2 TACSTD2 TFCP2L1 TFEB TGM1 THBD TIMP3 TINCR TMC4 TMCC3 TMEM106C TMEM139 TNC TNFRSF21 TNNI2 TOM1L1
TP63 TPD52 TPD52L1 TPRG1 TRIB3 TRIM36 TSPAN1 TTC22 TUBA4A UGT1A1 UGT8 UNC5B UPP1 VARS2 VEGFA VEZT VPS13A VSNL1 WNT2B WWC1 ZDHHC23

Gene list: PMC6145927-41467 2018 5729 MOESM6 ESM.xlsx-TF Activity Genesets-SNAIL DN
Study: PMC6145927
